Gene set: PMC2928709__F4
Species: Homo sapiens
Database: Harmonizome dataset PFOCR Pathway Figure Associations 2024
Description: Observation of the differentially expressed genes on the human cell cycle (A) and transforming growth factor beta (TGFB) signaling pathways (B) modified from Kyoto Encyclopedia of Genes and Genomes (KEGG) (www.genome.jp/kegg/kegg1.html) (Pathway Figure Optical Character Recognition, )
Study: PMC2928709
Link: https://pfocr.wikipathways.org/figures/PMC2928709__F4.html
Set type: pathway
Association: protein-pathway associations extracted from figures in published literature
Measurement: association by literature curation

Genes (49):
- ELL (elongation factor for RNA polymerase II)
- ABL1 (ABL proto-oncogene 1, non-receptor tyrosine kinase)
- THBS4 (thrombospondin 4)
- AMH (anti-Mullerian hormone)
- FST (follistatin)
- SMAD3 (SMAD family member 3)
- MDM2 (MDM2 proto-oncogene)
- TP53 (tumor protein p53)
- SP1 (Sp1 transcription factor)
- THBS3 (thrombospondin 3)
- MYC (MYC proto-oncogene, bHLH transcription factor)
- CHRD (chordin)
- TFDP3 (transcription factor Dp family member 3)
- CCNE1 (cyclin E1)
- PRKDC (protein kinase, DNA-activated, catalytic subunit)
- RHOA (ras homolog family member A)
- NODAL (nodal growth differentiation factor)
- CDK7 (cyclin dependent kinase 7)
- THBS2 (thrombospondin 2)
- SMAD4 (SMAD family member 4)
- E2F1 (E2F transcription factor 1)
- PARN (poly(A)-specific ribonuclease)
- DCN (decorin)
- RBX1 (ring-box 1)
- PCNA (proliferating cell nuclear antigen)
- PITX2 (paired like homeodomain 2)
- PPP2CA (protein phosphatase 2 catalytic subunit alpha)
- YWHAG (tyrosine 3-monooxygenase/tryptophan 5-monooxygenase activation protein gamma)
- TFDP1 (transcription factor Dp-1)
- THBS1 (thrombospondin 1)
- SKP1 (S-phase kinase associated protein 1)
- CDK2 (cyclin dependent kinase 2)
- PTTG1 (PTTG1 regulator of sister chromatid separation, securin)
- EP300 (EP300 lysine acetyltransferase)
- RBL1 (RB transcriptional corepressor like 1)
- ACVR2A (activin A receptor type 2A)
- CHEK1 (checkpoint kinase 1)
- SKP2 (S-phase kinase associated protein 2)
- NOG (noggin)
- WEE1 (WEE1 G2 checkpoint kinase)
- CUL1 (cullin 1)
- CCNH (cyclin H)
- CDC7 (cell division cycle 7)
- ACVRL1 (activin A receptor like type 1)
- CHEK2 (checkpoint kinase 2)
- TNF (tumor necrosis factor)
- ACVR1 (activin A receptor type 1)
- ACVR2B (activin A receptor type 2B)
- RB1 (RB transcriptional corepressor 1)
